# ICD10:I713

Organism: Homo sapiens
Source: DISEASES (Jensen lab), knowledge channel; confidence from 1 to 5

Genes annotated directly: confidence 5, MedlinePlus | confidence 4, UniProtKB-KW (8):
ACTA2, FBN1, MYH11, MYLK, PRKG1, SMAD3, TGFBR1, TGFBR2

Genes annotated directly: confidence 4, UniProtKB-KW (8):
MFAP5 TGFB2 COL3A1 FOXE3 THSD4 BGN LOX IPO8
